Organism: Homo sapiens
Source: miEAA, GO Annotations indirect mature

microRNAs (246):
hsa-miR-3126-5p, hsa-let-7f-5p, hsa-miR-4295, hsa-miR-605-3p, hsa-miR-1915-3p, hsa-miR-6870-5p, hsa-miR-4635, hsa-miR-148b-3p, hsa-miR-187-5p, hsa-miR-6857-3p, hsa-miR-4468, hsa-miR-6894-5p, hsa-miR-3666, hsa-miR-26b-5p, hsa-miR-8081, hsa-miR-4780, hsa-miR-4682, hsa-miR-26a-5p, hsa-miR-384, hsa-miR-449b-5p, hsa-miR-542-3p, hsa-miR-124-3p, hsa-miR-4474-3p, hsa-miR-4698, hsa-miR-371a-5p,
hsa-miR-4458, hsa-miR-128-3p, hsa-miR-5699-5p, hsa-miR-3133, hsa-miR-4704-5p, hsa-miR-124-5p, hsa-miR-1252-3p, hsa-miR-4429, hsa-miR-372-5p, hsa-miR-3185, hsa-miR-491-5p, hsa-miR-6513-3p, hsa-miR-340-5p, hsa-miR-2355-3p, hsa-miR-4789-5p, hsa-miR-3714, hsa-miR-215-5p, hsa-miR-92a-2-5p, hsa-miR-19a-3p, hsa-miR-4758-3p, hsa-miR-6770-3p, hsa-miR-7157-5p, hsa-miR-337-3p, hsa-miR-320a-3p, hsa-miR-181d-5p,
hsa-miR-1245b-3p, hsa-miR-4711-5p, hsa-miR-500a-5p, hsa-miR-1-3p, hsa-miR-4668-3p, hsa-miR-654-5p, hsa-miR-4515, hsa-miR-4649-3p, hsa-miR-3927-3p, hsa-miR-221-3p, hsa-miR-6769a-5p, hsa-miR-599, hsa-miR-9-3p, hsa-miR-301a-3p, hsa-miR-7111-5p, hsa-miR-202-5p, hsa-miR-6858-5p, hsa-miR-203a-3p, hsa-miR-450b-5p, hsa-miR-6749-3p, hsa-miR-6765-3p, hsa-miR-3138, hsa-miR-1827, hsa-miR-7845-5p, hsa-miR-194-3p,
hsa-miR-320b, hsa-miR-212-3p, hsa-miR-3150b-3p, hsa-miR-2682-5p, hsa-miR-6809-3p, hsa-miR-4768-5p, hsa-miR-4784, hsa-miR-520c-3p, hsa-miR-199a-5p, hsa-miR-107, hsa-miR-548au-3p, hsa-miR-7106-5p, hsa-miR-142-5p, hsa-miR-15b-5p, hsa-miR-5197-3p, hsa-miR-1269b, hsa-miR-6857-5p, hsa-miR-335-5p, hsa-miR-134-5p, hsa-miR-627-3p, hsa-miR-3605-5p, hsa-miR-27a-3p, hsa-let-7g-5p, hsa-miR-34a-5p, hsa-miR-4287,
hsa-miR-4318, hsa-miR-497-5p, hsa-miR-1269a, hsa-miR-6769b-5p, hsa-miR-192-5p, hsa-miR-501-5p, hsa-miR-148a-3p, hsa-miR-218-5p, hsa-miR-489-3p, hsa-miR-3121-5p, hsa-miR-556-5p, hsa-let-7c-5p, hsa-miR-4740-5p, hsa-miR-377-3p, hsa-miR-181a-5p, hsa-miR-4723-5p, hsa-miR-5694, hsa-miR-6780b-3p, hsa-miR-34b-5p, hsa-miR-6825-5p, hsa-miR-6798-5p, hsa-miR-132-3p, hsa-miR-6873-3p, hsa-miR-4685-3p, hsa-miR-623,
hsa-miR-4500, hsa-miR-195-5p, hsa-miR-449c-5p, hsa-miR-6764-5p, hsa-miR-202-3p, hsa-miR-3681-3p, hsa-miR-564, hsa-miR-6875-5p, hsa-miR-6817-3p, hsa-miR-541-3p, hsa-miR-5698, hsa-miR-744-5p, hsa-miR-3685, hsa-miR-16-5p, hsa-miR-142-3p, hsa-miR-6794-5p, hsa-miR-3912-5p, hsa-miR-543, hsa-miR-4652-3p, hsa-miR-4326, hsa-miR-6878-3p, hsa-miR-6845-3p, hsa-miR-651-5p, hsa-miR-4709-3p, hsa-miR-7114-5p,
hsa-miR-301b-3p, hsa-miR-96-5p, hsa-miR-4646-3p, hsa-miR-609, hsa-miR-302f, hsa-miR-1224-5p, hsa-miR-5680, hsa-miR-186-5p, hsa-miR-3915, hsa-miR-19b-3p, hsa-miR-548v, hsa-miR-98-5p, hsa-miR-3161, hsa-miR-1296-3p, hsa-miR-4801, hsa-let-7b-5p, hsa-let-7i-5p, hsa-miR-511-3p, hsa-miR-6772-5p, hsa-miR-371b-5p, hsa-miR-2392, hsa-miR-185-5p, hsa-miR-6748-5p, hsa-miR-548at-5p, hsa-miR-181b-5p,
hsa-miR-320c, hsa-miR-615-3p, hsa-miR-3189-5p, hsa-miR-181c-5p, hsa-miR-152-3p, hsa-miR-449a, hsa-miR-4691-5p, hsa-miR-216a-3p, hsa-miR-4504, hsa-miR-4310, hsa-miR-3646, hsa-miR-616-5p, hsa-miR-320d, hsa-miR-4450, hsa-miR-7109-5p, hsa-miR-4743-3p, hsa-miR-498-5p, hsa-miR-8063, hsa-miR-4455, hsa-miR-15a-5p, hsa-miR-1825, hsa-miR-1288-3p, hsa-miR-4800-5p, hsa-miR-424-5p, hsa-miR-4781-3p,
hsa-miR-222-3p, hsa-miR-4642, hsa-miR-455-3p, hsa-miR-1185-5p, hsa-miR-6838-5p, hsa-miR-6873-5p, hsa-miR-18a-3p, hsa-miR-3145-3p, hsa-miR-27b-3p, hsa-miR-4757-5p, hsa-miR-3119, hsa-miR-30a-5p, hsa-miR-5590-3p, hsa-miR-4467, hsa-miR-122b-5p, hsa-miR-3927-5p, hsa-miR-373-5p, hsa-miR-4689, hsa-miR-4731-3p, hsa-miR-199b-5p, hsa-miR-765, hsa-miR-34c-5p, hsa-miR-6744-3p, hsa-miR-513a-5p, hsa-miR-130a-3p,
hsa-miR-3679-5p, hsa-miR-193b-3p, hsa-miR-1260b, hsa-miR-130b-3p, hsa-miR-7110-3p, hsa-miR-4699-3p, hsa-miR-6833-3p, hsa-miR-1288-5p, hsa-let-7e-5p, hsa-miR-103a-3p, hsa-miR-4716-3p, hsa-miR-936, hsa-let-7d-5p, hsa-miR-6831-5p, hsa-miR-101-3p, hsa-miR-3124-3p, hsa-miR-454-3p, hsa-let-7a-5p, hsa-miR-6792-3p, hsa-miR-648, hsa-miR-4252

microRNA set: regulation of cellular response to stress (GO:0080135)
